Regulon: NAC053 binding targets
Species: Arabidopsis thaliana
Database: Plant Cistrome DAP-seq (O'Malley et al. 2016)
Family: NAC
Product: NAC domain containing protein 53
GEO sample: GSM1925554
Assay: DAP-seq on PCR-amplified, unmethylated leaf genomic DNA
Peaks: 7503
Target rule: peak summit from 1,000 bp upstream to 200 bp downstream of the gene start

Genes with a peak near their start (2222):
AT5G19050, AT4G00315, AT4G28150, AT1G29020, LSF1, EM1, CYP705A25, AT3G57960, FH3, CAX6, SPP2, NAP7, AT3G18640, TPPH, AT2G18330, AT3G23330, XBAT34, AT1G11920, AT4G09970, AT1G66930, AT5G24040, AT1G18486, AT5G56520, AT3G17530, AT1G11510,
AT3G13432, PANC, AT1G24230, MYB31, AT5G27945, XT1, AT3G12775, AT5G58610, AT3G46260, RUXF, AT5G14610, AT4G28460, AT4G05240, ARI10, AT3G06750, LCBK1, AT4G25290, RPN1B, AT5G04267, PAC, PDK1, NRPD1A, AT5G05880, WAK5, AT5G46780,
AT1G53820, KT1, AT5G57080, AT5G14495, AT2G37660, AT3G28510, PARC6, AT1G09410, SRO3, SFH12, FAP3, EMB3103, AT3G13061, AT2G43480, AT1G05700, AT5G40070, PBB2, AT1G23830, AT5G18030, AT4G05265, AT3G56930, AT3G04540, AT1G13160, AT1G08340, AT1G29120,
PP2C5, AT3G21781, AT3G01513, AT3G11405, AT3G47540, ATS9, AT5G03450, AT1G26800, AT4G08760, UBC30, WHY1, AT3G05950, AT5G62840, AT4G16920, CYP86C3, AT1G20210, AT5G25420, AT2G21210, AT1G07860, AT4G02870, PARP1, AT2G10340, AT3G58890, AT1G52855, AT4G03370,
AT5G51590, EDA24, AT2G41910, RABA1d, LCR81, AT4G01610, OCT5, AT5G25340, TBL43, AT5G05900, AT4G28815, AT3G62270, AT1G10810, CPK2, AT1G69730, NACA5, AT4G28000, AT4G21250, IGMT4, AT5G22555, AT5G11990, CYP89A6, AT1G30670, AT3G49340, CUL1,
WAG1, AT1G49730, PAE2, ABCA3, AT4G33970, AT1G27690, AT4G38405, AT5G41774, PUM22, AT4G37420, AT1G53930, AT1G67856, YSL2, CSLG1, CAP1, AT4G11770, AT4G20095, AT5G42010, AT1G47885, AT5G35640, TRANS11, AT3G11560, AT1G76892, VAG2, AT1G30350,
SEC15A, CYP89A3, AT1G15920, SYP131, ANAC087, AT5G56570, AT1G58170, AT3G13230, AT2G18670, GSTF4, AT4G13266, BHLH101, AT4G04690, RLP7, PREP1, AOX1A, BGLU46, MAKR4, CHX3, AT4G31070, ACC2, AT4G04090, AT1G13670, AT5G03580, NAC103,
AT4G28480, AT1G53370, PI4K GAMMA 1, AT2G05330, AT3G46890, AT5G07910, ARP7, AT3G15351, JAC1, AT1G26420, AT3G48450, AT5G17130, AT1G43665, BSK3, AT5G23540, AT4G13680, AT4G29548, AT4G02655, RLK1, AT3G43750, AT2G24680, AT1G01453, AT1G57565, AT1G24250, CRK36,
AT1G21340, AT1G66130, CDC48, AT1G03960, AT2G35480, AT5G54062, MYB45, AT5G22190, AT2G42470, iPGAM2, EXO70D1, AT1G23810, SK5, AT1G10220, AT1G16860, TET13, AT1G06645, AT4G13840, RHL41, AT3G58340, AT2G22360, AT1G01150, CRF6, OFP1, AT1G52680,
DREB19, MAP65-9, AT4G05270, AT4G37409, RLP24, AGL101, AT3G46800, AT3G20160, CYCA3;3, NF-YB3, PRA1.B6, AT3G56760, EMB3006, GLP4, SBP2, AT4G35670, AT1G17910, AT5G52780, CYP86C4, AT2G20380, AT4G22310, ABCG2, AT3G49300, AT2G29300, ARI16,
AT5G60320, AO1, AT5G24840, AT3G31068, AT2G34380, AT3G61035, AT1G26380, AT5G41320, AT3G24517, AT1G57720, AT2G23270, AT1G05615, AT4G04980, AT5G15390, FRS5, AT3G05625, AT2G07213, AT1G63510, AT2G34224, AT5G44550, AT5G59540, AT5G53230, AT4G33070, ATAF2, AT1G33820,
AT3G17626, AT5G38850, AT1G05330, OFP8, LAS, G3Pp2, AT3G11280, AT3G51320, AT1G02570, DGS1, AT1G64330, AT5G14990, AT5G62970, AT5G24940, AT3G27030, AT2G19920, HT1, AT1G20520, AT5G54820, AT1G58245, GLR2.2, AT5G24240, AT3G55190, AT3G16851, EXPA12,
RFC1, TRM3, AT2G40230, AT3G50290, AT5G53650, UGT71C4, AT1G46840, AT4G40000, AT2G42450, AT5G54450, QWRF4, AT3G19310, AT3G01961, CYP94D1, AT4G24170, AT1G31720, AT5G02385, TH1, AT5G57760, AT4G36470, LEA4-5, AT1G67470, LRX1, GAUT2, KPL,
RTFL11, AT2G29780, CSD3, U6-29, AT5G23535, AT5G57535, AT5G59070, AT1G31370, ELC-Like, GC2, STP6, AT4G39530, AT2G01560, AT1G21925, AT5G08250, AT5G28931, AT5G16285, FACT, MIF3, LAC17, AIP3, AT5G63690, XCP2, ANX2, AT3G46870,
AT1G77932, AT5G48060, MEE34, AT3G03510, AT5G55980, AT3G48220, AT2G19530, ABCC10, AT3G21790, XTH3, AT2G21640, AT1G23040, CYP82G1, AT2G29820, CAX4, PHB7, ATLIG4, OTP86, AT5G26114, AT1G72790, MGD1, E13L3, AT1G76700, AT4G08740, AT3G11780,
AT1G04340, AT4G30040, TRM6, ECT8, AT3G46070, AT3G58020, AT3G17845, CEN2, AT1G53023, AT3G09405, ATL1F, AT2G18190, NAC094, AT1G52780, SAUR20, cPT9, AT3G07070, AT3G53550, ECA2, TRFL4, AT1G56150, MTM1, AT5G01120, AT2G19630, AT5G23390,
AT3G52260, AT4G16190, SKIP5, AT2G38150, AATP1, FUM2, AT3G29340, AT4G12065, AT1G61880, ABCF2, AT3G15770, AT1G61150, TS1, PP2-B5, AT5G51260, GATB, AT2G30550, HIR1, AT1G66820, RLP36, AT4G31330, AT1G66810, BG3, ATL43, AT2G44090,
PKS2, AT4G08351, AT4G11690, ABCA11, CRK16, AT3G21570, AT1G26430, AT2G35430, TBL19, AT1G61170, DOX1, AT5G52420, AT2G24410, PPa3, ABCG28, AT1G26730, WRKY45, AT2G18193, AT1G23240, DMP7, AT3G10350, AT1G15190, APX3, MYB120, AT1G24267,
TRM30, AT2G35420, AT3G24210, AT3G61111, AT1G07460, AT5G08391, PKS1, AT4G17780, AT2G35470, AT4G05370, AT5G26300, UGT72B3, AT1G74875, ATYKT62, AT3G47180, RPT5A, AT5G29210, AT5G56075, AT5G17970, scpl28, AT3G50400, AT3G03847, GFAT, SCRL1, AT3G11800,
AT1G27260, AT3G21400, PSAH2, GAPC1, AT1G58090, YUC8, BLH11, AT4G07670, AT4G10290, AIP2, AT5G11410, AT2G43730, AT5G61110, AT1G61095, AT1G80230, AGL86, AT1G64020, MAP2B, AT2G30840, ATOZI1, MKK8, AT3G58880, AT1G09880, AT4G24820, LBD38,
AT4G16745, AT2G34530, AT1G80380, AT3G04590, AT2G19890, TDX, AT2G29452, AT1G60505, AT5G61100, AT5G41110, AT5G41761, AT2G29840, emb1381, AT1G26200, AT1G67238, XIP1, AT1G09370, AT4G36610, AT5G42410, AT1G21529, AT1G50575, CCL, AT1G65150, AT1G35350, AT3G50910,
cPT5, MC9, AT3G50751, PBF1, bZIP75, AT1G48400, CPL5, TPR12, scpl30, QUA1, AT2G44390, AT1G33470, AT3G25597, AT4G14225, AT1G76780, AT1G61640, AT3G22968, AT1G29720, MIR847, AT4G29550, AT2G31460, AT1G31550, CHR34, AT2G31862, AT2G29870,
MEE9, AT1G78520, AT4G05430, AT2G40910, AT3G10440, AT1G32250, AT5G09770, AT1G30910, AT2G01023, STH, STP11, AT3G07640, AT5G60060, AT1G22660, AT1G01630, PAE1, ILL5, AT4G03290, BHLH100, AT5G03930, AT1G17160, FLS2, AT5G61050, AT4G10507, AT1G70550,
AT1G64380, AT3G24570, AT4G02230, AT5G55270, PAG1, AT4G30650, SP1L5, AT1G69480, sks14, AT5G17730, AT5G38250, AT2G15130, AT2G27710, TPR5, AT1G80150, ABCC15, GNL2, MO1, AT5G11412, AT1G33290, AT1G33840, AT4G19800, AT5G26760, AT5G15000, AT1G13200,
PLDALPHA2, AT3G56350, WRKY75, AT1G33475, XTR6, AT2G34840, DOR, mtACP2, AT1G20920, AT1G75190, SUN2, AT4G21240, AT2G25500, AT3G55920, NPC4, ABCA8, AT1G11684, AT1G54230, AT1G13920, AT1G34420, GLIP1, AT5G02170, Iqd4, AT1G02540, FBA8,
SEF, AT1G50580, NAC073, PUB43, AT4G30310, AT5G44300, AT1G19020, AT5G24080, AT2G29220, AT2G20970, AT3G23420, HAM3, AT1G55660, AT1G72620, NAC057, AT4G38820, AT1G72760, AT4G39345, AT3G10680, AT1G48610, AT1G23530, AT4G16930, DPD1, AT1G34490, ASN3,
PRA8, AT2G03460, AT1G77570, YLMG1-2, AT1G78265, AT2G44320, AGP13, AT1G62160, AT1G20800, MS2, AT3G48020, AT3G03060, AT1G69790, LTL1, AT5G51360, AT3G29830, C2, AT3G18120, AT5G40040, AL3, PKT4, AT4G17990, AT3G52345, AT5G11830, CAX1,
smB, AT3G51325, AT1G75600, AT5G42850, AT4G26480, AT5G43455, AT5G37320, MIR842, AT5G12100, AT4G34930, NIC3, AT2G22201, Phox1, CRK2, AT1G73780, NET1B, NAC024, GPAT2, DAN1, AT2G46170, CHX2, AT5G24640, AT3G28980, AT1G67000, SLAH2,
AT3G21338, CYP718, CYP96A3, AT1G17310, AT1G17430, AT1G49150, AT1G79390, CDG1, HGO, WIH3, HEMA3, AT1G45000, TPK4, AT3G03845, AT4G32790, AT1G20170, AT5G07090, AT5G38490, AT5G18910, AT1G04090, VAT1, AT1G19930, AT4G21215, AT4G23360, AT5G13210,
AT1G16858, AT3G13900, CXE18, AT4G16355, AT3G43170, AT1G29025, AT5G56350, AT1G73340, AT5G10210, AT5G36260, AT3G18880, AT2G03580, AT3G46600, AT3G62850, CRF7, PRA7, PP2-A2, AT5G60750, AT2G31725, EIR1, AT1G08790, LAC7, AT1G06135, PMT2, AT1G22750,
PUP6, ABCB13, AT1G71940, EMB2217, CIPK19, MMH-1, GSTF12, THH1, AT2G36920, BAP2, AT1G78190, DCAF1, AT1G63340, AT1G49110, AT4G30050, ATL63, GulLO7, BCS1, AT2G17710, AT2G34230, AT3G21680, HEMA2, AT4G13440, AT2G32500, AT4G25090,
WOX10, AT1G76370, AT5G25930, AT2G06908, AT1G23840, MYB16, PMP22, AT3G58877, MRH6, HDG7, AT3G43829, AT3G24580, AT3G45220, UGT73C6, SUC9, SK21, AT1G48510, DAZ2, AT5G38396, AT4G35589, AT1G75260, AT5G10580, AT3G60090, AT4G26350, AT2G02900,
AAC3, AT1G66460, AT1G63100, AT5G59530, RBOHB, AT5G14980, AT1G62820, CYP76C2, AT4G38840, AT5G55055, AT1G01400, AT3G18430, AT1G48970, AT1G17620, AT2G46308, CPK31, AT5G03320, ABCA12, AT2G44730, AT4G05260, AT2G34370, BGLU5, AT1G21990, AT2G03610, AT1G02550,
PAA2, AT3G60420, AT1G11860, UGT75B1, CXXS1, AT2G20760, AT5G64230, AT1G03740, AT5G06980, SDH1-2, AT3G45310, AT2G35900, AT1G52220, SPT, AT5G41780, AT3G21120, AT1G28610, AT1G17960, DRT112, HCD1, AT2G44580, AT4G21010, AT4G15040, LOG3, AT5G55150,
AT1G19690, MAP1D, AT1G06925, ABCI9, SMP1, AT3G53040, AT5G17830, RPT2a, AT1G24420, AT3G11310, GCD1, AT1G78990, AT2G17740, AT2G20463, AT2G24380, AT1G49405, AT1G77150, AT1G26650, AT3G58930, AT5G09560, AT3G58330, AT5G56690, SDP1, AT1G31390, PTAC16,
AT3G09510, ALA2, MIR853, AT1G05240, AT2G30505, AT4G16550, AT2G40815, AT2G23400, AT2G13272, GNL1, BIN4, AT5G53240, AT5G53700, TSO1, AT5G42203, SRF4, ASHR2, PMZ, NDB2, sks10, AT1G60750, AT4G28430, AT2G39650, AT5G60570, AT1G07450,
AT5G35660, GA2OX8, RPT1A, PD1, XIC, AT3G47660, AT1G05990, AT4G38070, AT5G46490, CRK8, AT1G47390, AT2G48020, AT2G44070, AT4G19006, FLA21, AT5G28320, AT3G56510, AT1G29580, AT5G55056, AT1G26390, AT1G30757, AT5G11130, AT4G20790, AT3G15356, ST4C,
AT3G55550, AT3G04150, AT1G48220, CYP86C2, AT3G45730, AT1G51840, ZAT7, AT4G14815, AT5G02180, AT5G07610, WVD2, AT1G57690, CRF5, AT4G10430, BASL, XTH18, ABCG10, AT5G60520, SK10, EMB1270, AT5G04000, AT4G19770, AT3G19480, CRK31, bZIP43,
CYP96A2, EXPA11, HDH, AT1G70120, OFP17, AT3G58820, AT4G13190, AT3G22030, AT1G62935, AT5G38570, APS2, GSTU14, AT3G06220, CPK18, AT2G41415, AT3G44780, AT3G45510, AT1G24068, AT3G12850, PHOT1, AT3G04050, CRL, AT3G05460, AT4G27290, RABB1a,
AT5G25102, BLH3, AT3G21755, UPI, HOL2, AT4G13100, AT1G06650, AT3G59240, UXS5, AT3G19055, AT5G64780, AT5G61510, AT1G61360, AT1G50930, KUP7, AT3G61720, AT3G59695, AT4G25580, AT1G67520, AT5G52090, AT3G08610, AT5G53800, AT5G54010, NAC044, XGD1,
TIM50, AT5G41740, HAC2, AT2G29040, AT5G27010, AT1G66920, PDF1.2c, XTH13, AT1G33530, AT4G30030, AT1G33925, AT5G35695, MYB119, AtCDC48B, AT5G52880, AT1G54680, VPS37-1, AT3G52350, AT1G29570, AT3G11350, AT4G31615, AT4G36580, DET2, AT5G37150, EXPA10,
CAL, AT1G19320, SPL5, AT1G36230, AT1G63520, AT1G65170, AT3G54290, AT2G01870, HBT, AT3G49051, AT1G01180, AT3G05746, YUC7, AT3G60110, HIR2, AT1G11800, Nek7, AT2G11778, AT5G59060, PERK5, ACR8, PEX11D, RPN1A, AT3G05741, SRF5,
EMB2107, AT1G16905, AT5G53640, AT3G15960, AT5G38386, AT5G56980, AT3G03270, IPT2, AT1G22290, AT1G65130, AT2G38152, ENODL1, PA200, AT4G32080, HVA22J, AT5G01150, G18F, ERD14, AT1G77730, AT1G31520, RPT3, AT1G18490, COBL10, AT1G50070, AT5G37140,
AT4G20860, AT5G44990, EBS3, AT5G38610, AT5G38240, AT2G25510, AT1G63530, AT1G69572, PPa5, AT5G52480, AT1G54640, REM22, AT1G78720, AT5G07600, BCAT-1, AT3G12860, AT3G13845, CRR28, AT2G24310, AT1G44180, AT5G03480, AT3G12420, AT1G75180, AT2G16360, AT3G58250,
AT2G22200, MC6, AT5G45020, RALFL19, AT1G79570, AT2G29930, SPS3F, IAA29, GSTU25, AT5G25840, AT2G02720, AT1G74220, NAC017, AGO6, AT4G23510, AT4G08895, AT5G44590, AT2G19410, AT1G53550, AT2G33300, AT1G30660, AT3G28321, EMB2271, AT1G33420, PBC1,
AT5G14011, NAC010, AT2G39782, AT2G14500, AT5G09910, AT4G13505, RTFL9, AT5G57510, AT4G10010, AT4G05540, MC5, AT4G37710, AT4G12735, AT1G44080, AT1G49870, AARE, AT3G04200, ACT9, AT1G24095, AT3G19235, AT5G37210, ACHT3, hemf2, AT5G37200, AT2G37800,
SAUR26, AT3G45680, CYP71B38, PERK11, AT3G13335, AT2G38823, AT4G27390, AT3G58360, MLO14, AT5G40140, ABCG26, AT3G05350, AT2G15345, FLA11, LCR76, AT1G79210, ABCB3, EMB2719, NYC1, AT4G24310, AT1G53660, DIN9, AAP3, AT2G21220, AT3G08636,
DG1, ACS2, AT3G24860, AT5G54375, ANNAT4, SUS1, LCR38, AT3G06640, CAM3, MTP11, AT3G04140, AT3G02670, NAC090, CPK34, SAUR28, ROPGEF9, RPN12a, RPT4A, AT4G08280, AT4G01023, AT2G35215, AT1G53815, SLK2, AT5G54370, PHB5,
AT1G58310, AT5G25320, AT1G19310, AT5G53680, CYP710A1, NAC011, AT4G11700, AT3G61300, AT3G04360, ENODL9, PERK14, AT4G40085, AT4G28160, ACYB-2, AAE15, AT4G38060, AT4G01535, AT1G23510, CIP7, AT4G19830, AT3G26990, HSBP, AT5G09280, ChiC, AT1G63535,
SPP1, AT2G43890, AT3G30805, UGE3, ASAT1, DSS1(V), AT1G52450, AT5G32440, RALFL32, AT4G09130, AT1G61610, ATPXG2, PHB4, AT4G05310, AT2G41445, AT5G46530, AT5G11820, AT5G21222, XYLT, AT5G51530, AT4G26288, BRXL1, AT5G54630, AT2G32870, AT5G47030,
AT5G55840, UF3GT, CRK12, U12, AT5G36190, AT1G26400, BLH5, GGPS6, AT1G70250, AT3G11770, AT2G24390, FTSH12, FAD5, AT1G24430, AT3G14780, GRF8, RKD5, RALFL20, PUM21, AT4G12731, AT1G72130, AT5G06520, AT3G60050, AT3G18180, AT2G43930,
AT4G09690, AT3G60560, AT5G20060, ABCA7, AT2G32730, AT1G15860, AT1G21470, AT1G67855, AT5G11490, AT4G38825, AT4G19820, AT1G50690, AT5G35690, AT3G24250, AT4G00780, EDA1, AT5G10660, ABC4, AT3G48346, ABAP1, AT1G52490, AT4G12930, AT2G33190, AT1G76380, DWA2,
AT3G55890, AT1G47680, AT1G55070, AT5G37050, HEMB1, AT1G04380, AT3G60328, AT3G30705, AT4G33280, AT5G18850, IQD26, TRXF2, FKBP13, AT3G08740, emb2742, AT1G64320, AT1G59950, bZIP, AT3G42770, SNC1, AT5G43450, CRK27, PRMT10, AT3G17265, AT3G14970,
AT4G21700, AT3G25570, CA2, AT1G62170, AT2G11620, CDC25, AT5G67540, AT5G21080, TES, CLE10, HO4, AT1G27050, MOB1-like, BAM5, OVA6, AT3G25960, AT5G33370, AT1G60240, AT3G28580, AT3G48390, AT1G65295, AT2G18860, AT1G49140, AT5G15110, AT4G33840,
UMAMIT20, AT4G34170, AT3G12540, AT2G14850, AT3G18960, AT5G39390, AT5G24650, AT4G29030, AT3G49890, ACS11, AT1G78820, UBQ12, APRR8, AT1G79220, AT3G23325, AT4G26170, RPB5E, KINESIN-13A, AT3G44510, AT5G38270, AT3G02590, ABCG20, NRPB2, AT3G20200, AT1G14270,
CYC1BAT, AT1G07190, CML30, AT5G27230, SVL5, ARI12, BIM3, AT1G65230, AT1G42980, AT4G17260, AT1G52300, AT5G24070, POLGAMMA1, DIN10, TET14, EXO70H6, AT3G04660, AT1G64107, RIC5, emb2731, ARI13, AT3G19790, AT2G29800, WAK3, AT2G39855,
WRKY25, AT3G56410, AT3G03852, OPT5, ILR2, AT2G24513, ATRER1C1, AT3G28790, PBA1, AT2G29850, AT5G44960, AT3G18670, AT1G15180, AT1G74410, CSLB01, UKL5, AT1G28700, AT5G58210, AT2G15128, AT1G70110, AT5G03452, GER1, AT3G10986, CYP96A15, SK6,
AT5G06610, AT2G04050, AT3G18957, AT1G31080, RRP41, NAC052, AT2G16450, AT1G76250, PIRL3, AT1G50870, AT1G24350, AT2G42485, AT1G79190, AT1G52550, AT1G33010, AT3G16880, AT1G10800, AT1G70949, AT1G62680, RBL5, AT5G03590, AT5G52490, AT1G48195, RLP47, ML3,
AT5G42053, AT5G39230, AT5G56790, LIN2, AT3G44760, AT4G28450, AT3G44620, BAS, BOR5, BAG2, AT3G01430, AT1G80470, XTH17, ZCF37, IGMT1, PRA1.B4, CYCD7;1, AT3G59455, AT3G58270, ATOEP16-4, BAT1, CYP96A8, AT3G05327, AT5G57820, AT1G47800,
AT3G22970, CRD1, AT4G08360, AT1G04800, AT1G36240, AT4G21020, AT1G55840, NTL, AT4G22580, AT1G58122, AT2G27505, AT2G25950, AT3G45540, AT5G28000, SNI1, AT4G18920, CAF2, AT3G53320, AT1G10090, PIF7, AT5G14602, AT5G04030, AT3G59170, AT1G58602, DCL4,
CSLB02, ARF16, AT5G46460, AT3G28570, AT2G25970, NF-YC5, AT3G57250, AT3G26130, AT2G29250, AT4G19045, AT3G13680, AT2G03430, AT5G65274, INP1, AT3G60960, AT3G60410, AT3G09330, AT1G20180, AT1G26410, NAC088, AT1G63550, PFS2, SOT12, AT1G16225, AT3G04600,
KCO1, SAUR29, AT4G11680, AT4G32785, AT5G24316, AT1G06330, ATG8E, CYP96A14P, AT2G23830, AT2G39790, AT5G26260, CIP4, AT4G08485, AT5G57345, AT2G47890, AT1G71410, AT1G53800, AIG1, AT2G03130, AT4G22305, AT2G36540, AT1G15680, AT3G54000, AT5G37760, DRH1,
AT2G31345, AT3G44180, AT3G52760, AT5G51110, AT2G29020, GSNAP, AT3G23470, AT4G10480, AGL55, SmD3, CRK13, AT2G32600, AT5G15853, RR17, AT1G12855, MTPB1, AT4G01760, AT3G47080, MIR780, PYM, AT5G46105, ZIP4, AT2G32235, AT5G13140, AT3G45670,
AT1G01390, AT2G43280, PAP28, AT5G55350, AT2G43700, AT3G20978, LCB1, PNP-A, URH2, FAB1B, AT5G50930, AT2G41473, RSH4, AT1G49390, RTM2, AT1G03660, RPN10, AGC2-1, AT2G32910, AT3G10930, BIP3, DGK2, AT4G18100, AT1G01170, CLE43,
PER64, UGD2, AT4G17900, MSRA5, DPB, AT2G31710, LpxD1, AT4G36420, AT1G51970, AT1G55040, AT1G43600, CSLA07, AT2G45406, AT4G29560, PTEN1, AT5G60000, GNA1, AT3G43910, PPD5, ARP2, AT4G14530, AT5G04550, AIRP2, SIP1, AGL97,
AT4G32510, AT2G35605, AT4G01330, HA8, AT5G15570, EMB1030, AT5G56820, AT5G55780, AT3G21960, AT5G46060, AT3G05450, UGT73D1, TPX2, APPB1, AT5G54100, AT3G58220, CAT9, CRF8, AT5G38390, AT2G29790, OFP3, AT2G42980, AT5G02140, AT4G11590, AT4G12940,
LAP3, AT1G71015, AT4G27400, AT5G11840, AT3G32030, AT3G61290, AT2G27410, APX6, AT1G43630, AGL30, AT3G01202, RR20, TFIIB, UCP2, CZF1, AT3G12950, FT1, CRR1, SAY1, AT1G24580, ABR1, CLL1, AT4G28990, CYP86C1, AT1G26320,
AT4G21260, CAD1, AT3G43850, AT1G16770, CAX7, AT1G28000, RHS14, AT2G07362, AT1G29100, AT3G53365, AT5G09290, AT4G01640, AT1G66940, AT3G10585, AT1G48670, AT4G30910, AT2G20720, AT5G44390, AT2G27700, AT1G61097, UNE17, AL7, AT3G22415, AT2G29360, SEC1B,
AT5G50115, AT5G67385, PMR5, AT2G30942, HB2, AT3G29300, AT2G07140, AT4G19250, AT1G61270, AT3G54520, ENA, GAD5, AT1G09400, AT2G26850, AT2G20805, AT3G15040, AGL56, AT2G08986, AT4G33150, DLAH, AT3G44100, AT5G22870, AT1G10610, AT3G02650, AT5G05230,
SK42, AT4G31010, AT1G43010, CPT, AT2G44175, AT4G20362, AT4G07932, AT1G58037, AT5G03810, AT2G42480, AT4G08730, AT4G03630, AT1G72290, MAP65-2, AT1G11572, AT2G44360, AT5G24190, AT5G03490, APG8A, AT3G46480, AT3G09020, DAU1, AT1G53705, TOP1BETA, AT4G38410,
AT5G23520, CPK20, MIR846, AT1G34570, PHE1, ZR3, AT3G09130, AT1G57630, AT3G28610, ABCB12, ZAT11, AT1G12850, AT3G45710, ARI15, AT1G19040, AT2G03230, AT5G67410, AT3G15290, AT1G11520, SQS2, AT5G40690, AT4G39810, ERL1, AT4G25740, AT3G45760,
AT3G53294, NBP35, FIP2, AT3G45330, MGP4, AT2G21760, AT4G12545, VEL1, CFM3A, AT1G53620, EDA36, PDLP8, AT1G46984, AT4G11400, AT5G18920, PUR7, AT1G32910, AT4G39110, AT1G71370, PBB1, AT5G60070, AT5G10730, CYP706A7, AT1G80320, AT4G17713,
GSTU22, BZIP24, OASA2, CB5-C, FUT10, RPL24A, AT5G52330, PPC3, PAB1, SAMBA, AT3G14520, AT3G62010, AT3G29310, AT2G02410, MLP168, AT1G75720, AT5G16420, PUB15, AT5G40981, AT1G79480, AT5G09940, RTM3, AT1G53366, AT3G24840, AT5G42490,
AT5G40450, MIR778, ROPGEF8, ATNTH1, AT3G52460, RD21A, AT2G24420, AT3G50030, AT3G16350, AT1G62150, AT4G05494, AT4G18080, NAC023, NAPRT1, AT1G26680, AT3G05160, AT1G74820, MIR172b, AT5G35631, AT2G15670, PAD1, GSTF14, A7, AT3G45740, AT1G10780,
AT3G08600, AT4G31620, ATSUV3, TPR13, MIR172d, bZIP42, AT4G25070, AT5G41120, NDA1, AT1G55240, AT5G39910, AT2G23110, AT5G60080, AT5G06930, AT4G23330, AT2G47010, AT4G32060, AT3G25572, ABCE3, AT3G56360, VSR5, AT1G61710, COBL11, PGK, AT5G51250,
SAL2, AT2G41730, AT4G22485, RLP55, AT3G27865, U1A, AT2G05185, AT5G17580, RLP30, AT2G44400, AT5G16286, AT1G30680, AT1G67020, AT1G44130, AT3G10430, MYB59, AT5G18160, AT1G69860, AT4G38870, AT1G65140, AT5G20000, IAA33, AT1G27270, GR-RBP5, AT5G33421,
AT5G56560, AT3G45320, AT3G13062, AT3G53810, AT2G02890, ABCB17, AT3G07830, PBD2, AT1G29465, AT1G61480, AT5G13380, AT5G03668, PAP1, AT4G13220, AT1G55460, AT1G04990, AT1G03990, AT4G24300, GTE2, AT5G16330, AT1G56400, AT1G30755, AT1G04810, AT5G37220, NAC095,
AT1G24210, AT2G38790, AT5G59845, MOL1, ALMT1, AT1G23710, Tic20-IV, AT2G42300, AT1G20240, AT3G20220, WRKY20, AT4G11580, AT1G19390, AT3G25573, AT1G12460, AT3G18170, AT5G57000, AT3G10320, HCF173, ACOS5, AT1G61760, EC1.2, AT5G65660, AT3G19320, RKD4,
AT5G67640, ARI9, AT3G21310, MIR156h, NAT7, AT4G35220, AT3G20850, AT5G05910, AT2G45720, AT4G18090, AT3G48790, UGT71B1, AT5G43460, CYP96A1, GCL2, CASP5, AT1G51900, AT1G72460, ESP, AT1G34050, AT1G26270, ICK1, AT5G55660, AT4G37860, AT3G46901,
AT1G64910, AT5G23470, GIF2, CIPK13, PIRL6, AT5G60700, AT4G10820, NDB4, ATCHX5, GSTU23, AGL83, AT3G02100, AT3G51220, AT1G74870, AT2G05430, AT4G33610, AT4G01810, RPN5B, ZIP7, AT1G63540, CYP96A5, PSF2, DML1, AT1G72690, AT5G40300,
XIE, AT3G26880, AT1G54220, BIK1, NFS1, AT3G16510, RHM3, AT1G11240, RPS17, AT1G51120, PI4K GAMMA 4, AT1G64920, SAUR15, PMT1, AT2G37470, AT1G58120, AT5G39010, AT1G09170, AT2G40240, AT5G43390, AT1G06148, PRK5, ATG2, LUL2, HDG4,
CKS, p24beta2, AT3G26140, RBL4, SCRL23, AT3G01760, AGL51, AT1G04330, AT5G65030, AT2G24370, ABO6, AT3G18680, AT4G22758, AT2G05420, GSTF7, AT2G23390, AT5G51540, AT1G55615, AT2G05060, AT3G03405, AT3G50674, AT3G63360, CNGC16, AT1G64010, GIP2,
AHL1, LEA7, GSTU2, EMB2423, AT3G19330, AT3G52330, AT1G15175, AT4G29710, ATL4H, GEX1, AT1G11030, CPK17, PRP39, AT3G08620, DBR1, AT5G64190, AT3G19610, CPK14, AT1G23520, AT5G41765, AGL103, AT1G73950, AT1G02575, AT5G56400, AT3G49305,
AT5G42460, PAF1, AT1G15450, AT2G34355, AT2G23100, RUG3, AT2G18917, AT1G35330, AT3G11510, HLECRK, ARO3, CRK23, AT1G12960, AT4G12190, AT5G16090, AT2G30540, SRP2, NBR1, AT1G78940, AT2G33855, UGT76C1, AT1G50680, AT2G19320, AT5G35950, AT2G24545,
AT4G22380, AT5G26100, AT1G64600, PPR336, AT3G58420, AT1G18960, AT4G17560, AT3G61389, AT1G31950, AT1G19410, AT5G55060, MUB1, AT2G34540, AT1G73875, MYB64, CDKC;1, PIPK11, AT1G46912, NF-YB8, AT4G33170, AT2G39320, AT1G71280, GPX2, AT1G32920, AT2G32905,
AT4G30872, SCPL7, AT4G12380, AT5G37160, AT3G61790, AT1G10790, AT4G18450, CLE9, AOX1B, AT3G19300, CRK26, AT4G00893, AT3G54130, AT5G53635, AT2G34890, AT1G33890, AT1G24062, AT1G69630, TIM17-1, AT3G58400, AT1G72350, AT3G62630, AT5G48510, AT5G54130, PDE247,
NAC006, AT5G43520, AT1G76010, AT4G04404, AT3G51760, AT3G51360, AT3G53490, AT2G31335, MAN6, AT4G05380, AT3G49970, AT3G07820, AT2G31410, AT3G62710, MIR167c, AT3G45965, AT5G48710, SIS3, MEE69, AT1G35890, AT3G17620, AT2G19893, AOC1, AT3G05620, ERO1,
AT3G15111, AT5G52270, AT2G03565, AT1G27700, AT1G55450, AT4G27050, EDA30, AT1G48190, MEF22, AT4G15420, AT2G32130, NDB3, AT1G03830, AT3G19508, AT5G58740, AT1G70630, AT5G06970, AT5G25430, SAUR27, AT1G71290, AT4G09120, AT2G16460, AT3G01190, SPPL5, AT1G28590,
AT1G64510, AT4G00920, AT2G20360, LAC5, AT1G65570, PBG1, AT2G05360, AT1G08040, AT3G48344, AT3G09120, GATA23, AT4G16180, AT3G44810, AT5G16930, CYP76C4, AT3G59840, AT1G21528, AT5G46090, AT4G27570, AT1G53790, AT5G20440, AT1G76460
